# Thyrotropin-Releasing Hormone Deficiency

Organism: Homo sapiens
Source: Rat Genome Database disease ontology annotations
Evidence codes: IAGP association of genotype and phenotype

Genes annotated directly (2):
- RAB5B (RAB5B, member RAS oncogene family): IAGP from ClinVar PMID:25741868
- TRH (thyrotropin releasing hormone): IAGP from OMIM; IAGP from ClinVar PMID:25741868

Identifier: DOID:9006335
Synonyms: HYPOTHALAMIC HYPOTHYROIDISM; TRH DEFICIENCY
Parent terms: is a hypothyroidism; is a inherited metabolic disorder
